# phosphotransferase activity, for other substituted phosphate groups

Organism: Caenorhabditis elegans
Source: Gene Ontology annotations
Aspect: molecular function
Evidence codes: IEA electronic annotation

Catalysis of the transfer of a substituted phosphate group, other than diphosphate or nucleotidyl residues, from one compound (donor) to a another (acceptor).

Genes annotated directly: enables, IEA (11):
- algn-7 (UDP-N-acetylglucosamine--dolichyl-phosphate N-acetylglucosaminephosphotransferase)
- cept-1 (diacylglycerol cholinephosphotransferase)
- cept-2 (diacylglycerol cholinephosphotransferase)
- crls-1 (Cardiolipin synthase (CMP-forming))
- ept-1 (EthanolaminePhosphoTransferase 1 homolog)
- F53B1.2 (Sphingomyelin synthase-related 1)
- pisy-1 (CDP-diacylglycerol--inositol 3-phosphatidyltransferase)
- sms-1 (Phosphatidylcholine:ceramide cholinephosphotransferase 1)
- sms-2 (Phosphatidylcholine:ceramide cholinephosphotransferase 2)
- sms-3 (Putative phosphatidylcholine:ceramide cholinephosphotransferase 3;Sphingomyelin synthase-like domain-containing protein)
- sms-5 (Sphingomyelin synthase-related 2)

Further genes annotated to more specific terms (8):
- pgs-1 (CDP-diacylglycerol--glycerol-3-phosphate 3-phosphatidyltransferase)
- pigg-1 (GPI ethanolamine phosphate transferase 2;GPI ethanolamine phosphate transferase 2 C-terminal domain-containing protein)
- pign-1 (GPI ethanolamine phosphate transferase 1)
- pigo-1 (GPI ethanolamine phosphate transferase 3)
- pssy-1 (Phosphatidylserine synthase)
- pssy-2 (Phosphatidylserine synthase)
- T04G9.4 (L-aminoadipate-semialdehyde dehydrogenase-phosphopantetheinyl transferase)
- T28H10.1 (L-aminoadipate-semialdehyde dehydrogenase-phosphopantetheinyl transferase)

Identifier: GO:0016780
Parent terms: is a transferase activity, transferring phosphorus-containing groups
Child terms with annotated genes: ceramide phosphoethanolamine synthase activity (5); UDP-N-acetylglucosamine-dolichyl-phosphate N-acetylglucosaminephosphotransferase activity (1); holo-[acyl-carrier-protein] synthase activity (2); CDP-alcohol phosphatidyltransferase activity (5); phosphatidyltransferase activity (1); sphingomyelin synthase activity (5); ceramide cholinephosphotransferase activity (5); mannose-ethanolamine phosphotransferase activity (3); L-serine-phosphatidylethanolamine phosphatidyltransferase activity (2)
